Relations of Homo sapiens MCTP2 in curated interaction databases, through Pathway Commons

MCTP2 interacts with APP (BioGRID) [PMID 21832049]; HNRNPL (BioGRID) [PMID 28611215]; KIF14 (BioGRID) [PMID 31586073]; MYC (IntAct) [PMID 21150319]; PRICKLE3 (BioGRID) [PMID 33961781]; RAC2 (BioGRID) [PMID 31871319]; RHOA (BioGRID) [PMID 31871319]; RHOC (BioGRID) [PMID 31871319]; WWP1 (BioGRID) [PMID 35264565].